immunodeficiency 127
Mus musculus, Alliance of Genome Resources disease annotations

A primary immunodeficiency disease that is characterized by increased susceptibility to recurrent pulmonary infection with Mycobacterium tuberculosis and that has material basis in homozygous mutation in the TNF gene on chromosome 6p21.

Identifier: DOID:0061092
Synonyms: IMD127; Immunodeficiency 127, mycobacteriosis, autosomal recessive
Parent terms: is a autosomal recessive disease; is a primary immunodeficiency disease
Evidence codes: IEA electronic annotation

Associated genes (1):
- Tnf (tumor necrosis factor): implicated via orthology, IEA based on TNF (Hsa)
